Organism: Caenorhabditis elegans
Source: WormBase anatomy annotations

Genes expressed here (1):
- etr-1 (RRM domain-containing protein): WBPaper00038444

Structure: cloacal sphincter muscle
sphincter muscle of male cloaca.
Identifier: WBbt:0005805
Parent terms: is a cloacal muscle
